mitotic cytokinetic process
Homo sapiens, miEAA, miRPathDB GO Biological process mature

microRNAs (4):
- hsa-miR-133b
- hsa-miR-15a-5p
- hsa-miR-15b-5p
- hsa-miR-31-3p
